mitochondrial complex V (ATP synthase) deficiency nuclear type 4B
Xenopus tropicalis, Alliance of Genome Resources disease annotations

A mitochondrial complex V (ATP synthase) deficiency nuclear type 4 characterized by onset at birth of horizontal and vertical nystagmus, abnormal primitive reflexes, and tonus dysregulation, followed by fatal encephalopathy that has material basis in autosomal recessive inheritance.

Identifier: DOID:0070462
Synonyms: MC5DN4B; mitochondrial complex V (ATP synthase) deficiency, nuclear type 4B, encephalopathic type
Parent terms: is a autosomal recessive disease; is a mitochondrial complex V (ATP synthase) deficiency nuclear type 4
Evidence codes: IEA electronic annotation

Associated genes (1):
- atp5f1a (ATP synthase F1 subunit alpha): implicated via orthology, IEA based on ATP5F1A (Hsa)
